flap endonuclease activity
Homo sapiens, Harmonizome dataset GO Molecular Function Annotations 2023

Catalysis of the cleavage of a flap structure in DNA, but not other DNA structures; processes the ends of Okazaki fragments in lagging strand DNA synthesis. (Gene Ontology, GO_0048256)

Link: http://amigo.geneontology.org/amigo/term/GO:0048256
Set type: molecular function
Association: gene-molecular function associations from curated gene annotations
Measurement: association by literature curation

Genes (7):
- MUS81 (MUS81 structure-specific endonuclease subunit)
- FEN1 (flap structure-specific endonuclease 1)
- DNA2 (DNA replication helicase/nuclease 2)
- GEN1 (GEN1 structure-specific endonuclease)
- SLX1A (structure-specific endonuclease subunit SLX1A)
- EXO1 (exonuclease 1)
- FSCN1 (fascin actin-bundling protein 1)
